Gene list: ube2a
Species: Homo sapiens
Database: Harmonizome dataset GeneRIF Biological Term Annotations
Description: ubiquitin-conjugating enzyme E2A. The modification of proteins with ubiquitin is an important cellular mechanism for targeting abnormal or short-lived proteins for degradation. Ubiquitination involves at least three classes of enzymes: ubiquitin-activating enzymes, ubiquitin-conjugating enzymes, and ubiquitin-protein ligases. This gene encodes a member of the E2 ubiquitin-conjugating enzyme family. This enzyme is required for post-replicative DNA damage repair, and may play a role in transcriptional regulation. Mutations in this gene are associated with mental retardation. Alternative splicing results in multiple transcript variants. [provided by RefSeq, Aug 2013] (NCBI Entrez Gene Database, 7319)
Set type: biological term
Association: gene-biological term associations from literature-supported statements describing functions of genes
Measurement: association by literature curation

Genes (2):
CDK9 UBE2A
